microRNA set: ADGRG4
Species: Homo sapiens
Database: miEAA, miRTarBase mature

microRNAs (1):
hsa-miR-335-5p
